Organism: Homo sapiens
Source: Probes & Drugs

Targets (7):
- ALDH1A1 (aldehyde dehydrogenase 1 family member A1): biochemical pActivity 4.4
- AMPC: biochemical pActivity 5.35
- GAA (alpha glucosidase): biochemical pActivity 4.5
- GFER (growth factor, augmenter of liver regeneration): biochemical pActivity 5.75
- KDM4E (lysine demethylase 4E): biochemical pActivity 4.4
- MAPT (microtubule associated protein tau): biochemical pActivity 4.65
- RORC (RAR related orphan receptor C): biochemical pActivity 4.95

Compound: WAY-218800
